TGIF2LX (TGFB induced factor homeobox 2 like X-linked)
Homo sapiens, ChEA3 tissue library, pancreas

Content: genes co-expressed with the factor in samples of this tissue

Co-expressed genes (300):
MRPL49P2 MGAT2P1 OSBPL9P1 WI2-88277B6.1 TRBJ1-2 LL22NC03-88E1.18 TBC1D3P3 NANOGP9 CENPUP1 IGLV4-3 TRAJ31 PRYP1 OR51M1 CTD-2396E7.7 RP11-476J6.1 RP11-317M22.1 RPS3AP35 OR4C10P RP11-499P1.1 IGHV1-45 RP11-753G20.2 RPL7L1P2 NBPF5P IGHV1OR16-3 CTC-470E21.1
EEF1DP8 MTCO1P27 FAM25EP RPS20P32 RP11-1012A1.10 SLC25A24P1 MRPL57P8 IGLVI-70 IGHV1-12 TRGVA RP3-408N23.4 TRGV11 RP11-471M2.4 OR13H1 RP11-123C21.3 AC093850.1 CTD-2024I7.1 IGKV5-2 CLCP1 AC007394.3 RP11-499O7.4 RP11-351E7.2 HMGB3P9 FABP7P1 RPS2P25
SIGLEC20P RP11-645C24.6 RP11-428J1.2 RPL18AP7 SSU72L3 RP11-536P16.2 OR13C1P STMN1P1 AP000275.64 LHX8 OR51I1 DUTP7 RP11-15P13.1 RP13-488H8.1 MTCO1P54 BNIP3L AC006499.5 CD24P2 RP11-508N12.3 HEMGN RP11-17E4.1 OR10D4P CDC27P1 DASS-312M4.10 CTC-329H14.1
OR2S2 RP1-125I3.4 CIAO2AP1 PPIL1P1 RP3-406C18.1 OR51B5 SOD1P3 RPS26P49 RHO TMEM235 RP3-406C18.2 RP11-339F13.2 NBPF6 RP11-338C15.2 RP5-1099C19.2 RP11-15H20.2 CT45A5 RP11-146D12.6 RP11-327I22.3 RP4-635A23.3 KRT18P62 CR848007.5 RP11-50B3.1 RP4-620E11.4 CTD-2228K2.1
AC083855.5 CT45A10 RPL9P16 CTD-2138O14.1 HOMER2P1 RP11-337A23.5 UQCRHP2 CTD-2015B23.2 HSPE1P13 SPANXA1 SPANXA2 RP11-479F13.1 RP11-173G21.1 TRBV10-1 GAGE12H PASD1 SPINK13 AC013444.1 RP11-49E18.1 CTC-295J13.3 RP11-588D3.1 RP11-390F4.2 RP11-483M24.2 OR5BJ1P COX5BP3
H3C2 RP11-317B7.2 OR7M1P SNX18P14 AP005901.1 ALPI RP11-601H16.1 POU1F1 RP11-192M23.1 SNCA SLC25A3P2 AC092066.6 RP11-49K24.9 HOXD13 RPL23AP20 RP11-829H16.5 RP6-24A23.6 RPS3AP32 ENO1P3 XAGE2 SPMAP2L PAGE1 NDUFB9P1 RP11-812I20.2 RP11-1094M14.1
RP11-777B9.4 RP11-435I10.5 FOLR1 COX4I2 HNRNPA3P6 AC008171.1 RP11-801G16.2 RP11-272L13.2 RP11-384B12.2 OR52D1 RP1-200G19.1 AC083862.6 MKRN1 PRB1 PPIAP30 RP11-681L4.1 AP000647.3 AC016831.5 YY1P1 TYRO3P KRT33B RPS27 CABYRP1 TRAV1-1 OSTCP8
NUDT19P5 AC109631.1 RP11-63P12.2 H2AC16 GAGE1 PPEF1 RP11-12A20.8 RP11-546B8.3 RP11-673D15.7 AC004019.10 OR51B8P AC024162.2 OR7E116P FECH RP4-714D9.4 ALPL HECW1 AC006509.4 RP11-528A10.1 EBLN1 MBNL3 AC003989.4 YOD1 H2AC4 RP11-365D23.2
HBA1 IRS4 NDUFA3P1 OR7E117P H2AC20 MRPS6P2 FHDC1 MORF4L1P5 IRGM SLC25A37 RPS20P31 HBB RP11-479I16.2 RP11-379F4.1 RP11-451H23.1 RP11-253M7.3 TCP11L2 H2AC17 CT45A3 GUCY2EP DPRXP3 RP11-351O1.3 FOXN1 RAC1P7 BRDTP1
EPB41 RP1-28C20.1 MARK3P3 MTND5P25 PSMB11 RP11-305E17.4 PZP TRBV3-1 RP11-46A10.6 CHML POU4F1 AC021876.4 RP11-798K23.3 RP4-809F4.1 H2AC21 MXI1 RP11-8L18.3 TRAV6 RP11-140C5.3 HBA2 NPY4R2 AFF3 SPATA31F1 H2AC19 CD46P1
RP11-227D13.2 ANKRD30BL FBXO7 H2BC18 DNAJC21 SLC25A47 RAC1P9 TRIM64 H2AC11 CEACAMP5 IGKJ1 AC067940.1 ATP5MGL PIEZO2 FAM204CP RP1-138B7.4 TRAK2 GOLGA8T RPL26P9 UGT1A3 H2BC3 SP9 ABCA4 RP11-101O6.2 HIGD1AP16
RP11-263K4.1 TFEC DCAF12 RPL23AP94 FAM133A HMGN2P38 GTF2F2P1 RRM2P2 RPL19 KLF4P1 RP11-451F14.1 DRC11L AC016717.1 RP11-439E19.6 TBCAP3 CD38 H4C13 RPS20P21 KRT18P31 SMIM21 IGHV1OR15-4 RP11-361C13.1 SETP6 RP11-49K24.5 RP1-99E18.2
